Organism: Homo sapiens
Source: ChEA3 tissue library, fibroblast
Content: genes co-expressed with the factor in samples of this tissue

Co-expressed genes (300):
OR4C13, CTC-459F4.7, RP11-758B24.1, OR7E4P, RPL12P46, AC008984.6, AP000358.5, OCA2, EEF1GP6, PRSS59P, U66059.29, TP53TG3GP, RP11-244B22.7, SMR3A, RP11-440I14.4, SLC45A2, REXO1L9P, OR4A47, SYT14P1, RUFY4, TRAV38-1, RP11-317M22.1, DEFB121, TYRP1, DCT,
U82671.8, FRG2GP, OR51F5P, DDX43P1, TRBV5-1, SPI1, RP11-1072N2.4, ACP5, HSPE1P24, IGHV1-45, CYP11B1, AC007557.5, GZMH, RP11-325K19.3, OR6C69P, OR14J1, RP11-261B23.1, MTND1P7, AC109344.1, IGHV3-36, OR10J7P, CTB-14A14.1, LSM1P2, OR52N5, RP11-812E19.5,
FMO7P, IGLVIV-64, GS1-214D18.3, RP5-1003J2.4, RPL39P28, NTSR2, DBX1, RP11-355I22.8, TRAV26-1, KRT74, LL22NC03-123E1.5, RP11-179A10.3, RP4-680D5.4, NDUFB4P9, IGHV2OR16-5, RNASE6, RP11-480G3.1, RP1-43O17.1, CSF1R, AP000435.3, AC018755.18, PIN1P1, CH507-254M2.6, MTCYBP10, IGHV1OR16-3,
OR51P1P, RPS4XP12, OR7G15P, RP11-427E4.1, DUTP8, RRM2P4, TRAV25, OR52X1P, MTND3P12, UBTFL10, OR7A1P, GEMIN2P1, TRAJ14, RP11-690C23.5, BASP1P1, BPIFB3, KRTAP13-5P, GLOD5, OR11J2P, CTD-2022H16.1, IGLV3-19, IGHV4-61, UBQLN4P2, RP11-19P22.10, CARS1P2,
OR9K1P, KIR3DL3, UGT2B27P, LGALS16, SERPINI2, MTND1P3, VSIG4, PKNOX2, CTC-369M3.1, RP1-203C2.4, GPR101, TYROBP, SLCO1C1, GAB2, RP11-566K19.9, MMP9, IGHV1-12, DIPK1C, RP11-122G18.9, OR4U1P, AC096579.13, IGLC5, PPY, BMP15, AC006445.1,
BX842568.4, HSD3BP1, RP11-196I18.2, TAAR2, NMNAT1P5, SERPINA2, OR3A5P, RP11-379J13.1, RP11-483E23.3, OR2M2, TSPY5P, SLED1, OR6D1P, OR52I2, PGLYRP3, FAM30C, TAS2R41, RP11-1267H10.3, TRAV13-2, TM4SF5, RP11-554L12.3, IGKV1OR22-5, HTR4, SRMP1, TCN1,
ATP6V1G1P2, TENT5D, PRR23D1, ADAD1P2, TRAV40, OR2A14, GAPDHP53, AP000438.4, RP11-812E19.9, IGLV11-55, KB-1572G7.5, DCANP1, GAS2L2, FCF1P4, UQCRHP4, OR4E2, SSU72L1, CLUHP8, OR7A3P, OR1S1, TMEM247, LORICRIN, PRAMEF18, OR5F2P, POM121L12,
RP11-1H8.1, WI2-2373I1.1, OR51A7, IGHV2-26, OR6B1, GAPDHP50, RP11-98L5.5, RP11-432M8.16, VN1R13P, OR6C7P, XXBAC-BPG299F13.16, RP11-184C23.1, OR4C7P, PRR23D2, OR51B3P, EDDM3A, YWHAQP9, CDY19P, PRELID1P2, AGPAT5P1, PPY2P, MTCO2P25, RP11-432M8.5, RP11-515C16.1, RP11-342M1.7,
VN1R33P, RP11-572H4.1, RP11-47G4.1, RFC3P1, VN1R25P, ZACNP1, OR4D8P, OR2AT4, PRNT, SIGLEC18P, CASR, OR6C72P, GJE1, IGLV3-25, RP11-433C9.3, RP3-366N23.4, LINC03043, OR6M3P, RBMY2EP, NUP210P1, RP11-72I18.1, CHCHD2P4, REG3G, RP11-14N4.1, SLC6A19,
OR14A16, DUXAP8, SDR42E1P4, STUM, FAM47C, ATP5F1AP4, OR7E161P, KRT8P28, DPPA2P2, SOX10, DUX4L17, OR13C9, RP11-120K18.3, TRBV12-2, FMO8P, RP11-310K10.1, RP11-793H4.1, FAM90A20, OR8J1, RP11-505K9.3, CTD-2267G17.2, CYP2A7P1, RP11-153F5.3, KRTAP10-2, TRAV8-4,
DEFB4A, AC004911.2, AC018717.2, FAM90A23, RFC5P1, SLC17A6, PABPC1P12, YBX1P9, NPVF, TRBV5-5, Z84721.4, OR51V1, LCE3E, NCF4, RP11-474N8.9, PPP1R26P5, TSPY6P, PSMA8, ITPKB, IGHV3-48, FAM149B1P1, RP11-163O19.16, RP11-593F5.1, KRTAP5-5, RP11-313I2.8,
RP11-633G11.1, RP3-433G13.1, H4C12, RP11-429G17.2, OR2H1, OR7E1P, DNAAF11P1, CIMIP4, LCE1C, ABHD17AP7, TUBB4BP4, OR5AN1, MTCO1P52, CTHRC1P1, RP11-511I11.2, RP11-298E10.1, CTB-60E11.12, AC103563.7, MRPS17P3, MTCO3P5, RP11-220H4.2, PIGPP2, RP11-358N4.3, OC90, USP17L6P

Transcription factor: FAM170A (family with sequence similarity 170 member A)
